Mild intellectual disability (part 1 of 2)
Homo sapiens, Human Phenotype Ontology gene annotations

Mild intellectual disability (ID) is defined as a type of ID characterized by mildly sub-average adaptive functioning and intellectual functioning, with an intelligence quotient (IQ) the range of 50-69.

Identifier: HP:0001256
Synonyms: Intellectual disability, mild; Mental retardation, borderline-mild; Mild and nonprogressive mental retardation; Mild mental retardation
Parent terms: is a Intellectual disability

Genes with this phenotype in their diseases (409):
- AASS (aminoadipate-semialdehyde synthase): hyperlysinemia (OMIM:238700, 1/2); Saccharopinuria (ORPHA:3124, occasional)
- ABCA2: intellectual developmental disorder with poor growth and with or without seizures or ataxia (OMIM:618808, 1/2)
- ABCC9: Cantú syndrome (ORPHA:1517, frequent); hypertrichotic osteochondrodysplasia Cantu type (OMIM:239850)
- ACAT1: Beta-ketothiolase deficiency (ORPHA:134, very rare)
- ACP5: Spondyloenchondrodysplasia with immune dysregulation (OMIM:607944, 2/4)
- ACTB: developmental malformations-deafness-dystonia syndrome (OMIM:607371, 2/2)
- ACVR1: fibrodysplasia ossificans progressiva (OMIM:135100, very rare)
- ADAMTS10: Weill-Marchesani syndrome 1 (OMIM:277600, 11%); Weill-Marchesani syndrome (ORPHA:3449, occasional)
- ADAMTS17 (ADAM metallopeptidase with thrombospondin type 1 motif 17): Weill-Marchesani syndrome (ORPHA:3449, occasional)
- ADAMTSL2: geleophysic dysplasia 1 (OMIM:231050, 6/15)
- ADAR: Familial infantile bilateral striatal necrosis (ORPHA:225154, frequent)
- AFG3L2: Early-onset spastic ataxia-myoclonic epilepsy-neuropathy syndrome (ORPHA:313772, frequent); optic atrophy 12 (OMIM:618977, 2/25)
- AGL: Glycogen storage disease due to glycogen debranching enzyme deficiency (ORPHA:366, very frequent)
- AHDC1: AHDC1-related intellectual disability - obstructive sleep apnea - mild dysmorphism syndrome (OMIM:615829, 4/14)
- ALAD: Porphyria due to ALA dehydratase deficiency (ORPHA:100924, occasional)
- ALG1: ALG1-CDG (ORPHA:79327, frequent)
- ALX4: Frontonasal dysplasia-alopecia-genital anomalies syndrome (ORPHA:228390, very frequent)
- AMER1: osteopathia striata with cranial sclerosis (OMIM:300373, frequent)
- AMFR: spastic paraplegia 89, autosomal recessive (OMIM:620379, 4/20)
- ANK3: ANK3-related intellectual disability-sleep disturbance syndrome (ORPHA:356996, occasional)
- ANO10: Adult-onset autosomal recessive cerebellar ataxia (ORPHA:284289, occasional)
- AP1S2: syndromic X-linked intellectual disability 5 (OMIM:304340, 6/21)
- AP3B1: Hermansky-Pudlak syndrome 2 (OMIM:608233, 1/1)
- AP5Z1: hereditary spastic paraplegia 48 (OMIM:613647, 1/2)
- APC: 5q22 microdeletion syndrome (ORPHA:261584, frequent)
- APC2: Sotos syndrome (ORPHA:821, frequent)
- ARID1B: 6q25.2q25.3 microdeletion syndrome (ORPHA:251056, very frequent)
- ARPC4: developmental delay, language impairment, and ocular abnormalities (OMIM:620141)
- ARVCF: 22q11.2 deletion syndrome (ORPHA:567, frequent)
- ARX (aristaless related homeobox): Partington syndrome (ORPHA:94083, frequent)
- ASCC3: intellectual developmental disorder, autosomal recessive 81 (OMIM:620700, 4/4)
- ATL1: hereditary spastic paraplegia 3A (OMIM:182600, occasional)
- ATP13A2: Kufor-Rakeb syndrome (OMIM:606693, 2/2)
- ATP2A2: Darier disease (OMIM:124200)
- ATP6AP1: immunodeficiency 47 (OMIM:300972, 6/11)
- ATP6V0C: epilepsy, early-onset, 3, with or without developmental delay (OMIM:620465, 4/4)
- ATP9A: neurodevelopmental disorder with poor growth and behavioral abnormalities (OMIM:620242, 2/3)
- B4GALNT1: hereditary spastic paraplegia 26 (OMIM:609195, 18/18)
- BAIAP2: developmental and epileptic encephalopathy 120 (OMIM:621468, 1/6)
- BBS10 (Bardet-Biedl syndrome 10): Bardet-Biedl syndrome 10 (OMIM:615987, 1/1)
- BBS5: Bardet-Biedl syndrome 5 (OMIM:615983, 3/3)
- BCOR: microphthalmia, syndromic 2 (OMIM:300166, 1/3)
- BIN1: myopathy, centronuclear, 2 (OMIM:255200, occasional); Autosomal recessive centronuclear myopathy (ORPHA:169186, occasional)
- BLM (BLM RecQ like helicase): Bloom syndrome (OMIM:210900, occasional)
- BMPR1A: Juvenile polyposis of infancy (ORPHA:79076, occasional)
- BPTF: 17q24.2 microdeletion syndrome (ORPHA:529962, very frequent)
- BRAF: Noonan syndrome with multiple lentigines (ORPHA:500, occasional)
- BRF1: Cerebellar-facial-dental syndrome (ORPHA:444072, frequent)
- BRWD3: intellectual developmental disorder, X-linked 93 (OMIM:300659, 10/10)
- BSCL2 (BSCL2 lipid droplet biogenesis associated, seipin): congenital generalized lipodystrophy type 2 (OMIM:269700)
- C12orf57: temtamy syndrome (OMIM:218340)
- CA8: cerebellar ataxia, intellectual disability, and dysequilibrium syndrome 3 (OMIM:613227, 4/4)
- CABP4: Sleep-related hypermotor epilepsy (ORPHA:98784, very rare)
- CACHD1: Davis-Wells syndrome (OMIM:621566, 1/1)
- CAMTA1: Non-progressive cerebellar ataxia with intellectual disability (ORPHA:314647, very frequent); cerebellar dysfunction with variable cognitive and behavioral abnormalities (OMIM:614756, 9/9)
- CARS1: microcephaly, developmental delay, and brittle hair syndrome (OMIM:618891, 4/4)
- CCT3 (chaperonin containing TCP1 subunit 3): neurodevelopmental disorder with speech or visual impairment and brain hypomyelination (OMIM:621034, 1/1)
- CD274: infantile onset multisystem autoimmune disease 5 (OMIM:621235, 1/2)
- CDH11: Elsahy-Waters syndrome (OMIM:211380, 2/2)
- CDK6: microcephaly 12, primary, autosomal recessive (OMIM:616080, 10/10)
- CDKL5: Atypical Rett syndrome (ORPHA:3095, occasional)
- CEP57 (centrosomal protein 57): mosaic variegated aneuploidy syndrome 2 (OMIM:614114, 1/4)
- CHD8: intellectual developmental disorder with autism and macrocephaly (OMIM:615032, 14/44)
- CHRNA2: Sleep-related hypermotor epilepsy (ORPHA:98784, very rare)
- CHRNA4: Sleep-related hypermotor epilepsy (ORPHA:98784, very rare)
- CHRNA7 (cholinergic receptor nicotinic alpha 7 subunit): chromosome 15q13.3 microdeletion syndrome (OMIM:612001, 5/17)
- CHRNB2: Sleep-related hypermotor epilepsy (ORPHA:98784, very rare)
- CLCN4: intellectual disability, X-linked 49 (OMIM:300114)
- COG1: COG1-CDG (ORPHA:263508, frequent)
- COG5: COG5-CDG (ORPHA:263487, occasional)
- COMT: 22q11.2 deletion syndrome (ORPHA:567, frequent)
- CPAP: Seckel syndrome 4 (OMIM:613676, 1/5)
- CPLX1: Myoclonic epilepsy of infancy (ORPHA:86909, very frequent)
- CRBN: intellectual developmental disorder, autosomal recessive 2 (OMIM:607417, 10/10)
- CRH: Sleep-related hypermotor epilepsy (ORPHA:98784, very rare)
- CSTB: Unverricht-Lundborg syndrome (OMIM:254800, 1/3)
- CSTF2: X-Linked Intellectual Developmental Disorder 113 (OMIM:301116, 3/3)
- CTDP1: Congenital cataracts-facial dysmorphism-neuropathy syndrome (ORPHA:48431, very frequent)
- CTNNB1: Familial exudative vitreoretinopathy (ORPHA:891, occasional)
- CUL3 (cullin 3): neurodevelopmental disorder with or without autism or seizures (OMIM:619239, 1/3)
- CWF19L1: autosomal recessive spinocerebellar ataxia 17 (OMIM:616127, 1/1)
- DAG1 (dystroglycan 1): Alpha-dystroglycan-related limb-girdle muscular dystrophy R16 (ORPHA:280333, occasional)
- DAP3: Perrault syndrome 7 (OMIM:621101, 2/2)
- DARS1: hypomyelination with brain stem and spinal cord involvement and leg spasticity (OMIM:615281, 4/10)
- DCAF17: Woodhouse-Sakati syndrome (ORPHA:3464, very frequent)
- DCC: mirror movements 1 (OMIM:157600, very rare); Familial congenital mirror movements (ORPHA:238722, very rare)
- DCDC2: isolated neonatal sclerosing cholangitis (OMIM:617394, 1/4)
- DEPDC5: Sleep-related hypermotor epilepsy (ORPHA:98784, very rare)
- DHX9: intellectual developmental disorder, autosomal dominant 75 (OMIM:620988, 3/11)
- DLAT: pyruvate dehydrogenase E2 deficiency (OMIM:245348)
- DLK1: Kagami-Ogata syndrome due to maternal 14q32.2 hypermethylation (ORPHA:254534, very frequent)
- DMD: Duchenne muscular dystrophy (OMIM:310200)
- DNAJC12: hyperphenylalaninemia due to DNAJC12 deficiency (OMIM:617384, 3/6)
- DNAJC19: 3-methylglutaconic aciduria type 5 (OMIM:610198, 10/18)
- DNAJC21: Shwachman-Diamond syndrome 1 (OMIM:260400)
- DNAJC3 (DnaJ heat shock protein family (Hsp40) member C3): Juvenile-onset diabetes mellitus-central and peripheral neurodegeneration syndrome (ORPHA:445062, occasional)
- DNAL4: Familial congenital mirror movements (ORPHA:238722, very rare)
- DNMT3A: Tatton-Brown-Rahman syndrome (ORPHA:404443, occasional)
- DONSON: Meier-Gorlin syndrome 10 (OMIM:621528, 1/1); microcephaly, short stature, and limb abnormalities (OMIM:617604, 15/29)
- DPYD: 1p21.3 microdeletion syndrome (ORPHA:293948, very frequent)
- DST: congenital myopathy 29 (OMIM:621510, 1/1)
- DSTYK: hereditary spastic paraplegia 23 (OMIM:270750, 4/4)
- DYM: Dyggve-Melchior-Clausen disease (ORPHA:239, occasional)
- DYRK1A: DYRK1A-related intellectual disability syndrome due to 21q22.13q22.2 microdeletion (ORPHA:268261, very rare)
- EDC3: intellectual developmental disorder, autosomal recessive 50 (OMIM:616460, 2/2)
- EIF2B4: leukoencephalopathy with vanishing white matter 4 (OMIM:620314, 1/2)
- EIF4A2: neurodevelopmental disorder with hypotonia and speech delay, with or without seizures (OMIM:620455, 2/2)
- EMC10: neurodevelopmental disorder with dysmorphic facies and variable seizures (OMIM:619264, 2/2)
- EP300: Rubinstein-Taybi syndrome due to EP300 haploinsufficiency (OMIM:613684, 3/4)
- ERCC4: XFE progeroid syndrome (OMIM:610965)
- ERCC6: Cockayne syndrome type 3 (ORPHA:90324, frequent)
- ERCC8: Cockayne syndrome type 3 (ORPHA:90324, frequent)
- ERMARD: 6q terminal deletion syndrome (ORPHA:75857, very frequent)
- EXOSC2 (exosome component 2): retinitis pigmentosa-hearing loss-premature aging-short stature-facial dysmorphism syndrome (OMIM:617763, 1/3)
- EXT2: Seizures-scoliosis-macrocephaly syndrome (ORPHA:466926, frequent)
- EZH2: Weaver syndrome (OMIM:277590, 3/3)
- FAT4: Hennekam lymphangiectasia-lymphedema syndrome 2 (OMIM:616006, 7/9)
- FBN1: Weill-Marchesani syndrome 2, dominant (OMIM:608328); Weill-Marchesani syndrome (ORPHA:3449, occasional)
- FDXR: multiple mitochondrial dysfunctions syndrome 9B (OMIM:620887, 1/1)
- FGD1: Aarskog-Scott syndrome, X-linked (OMIM:305400, very rare)
- FGF14: Spinocerebellar ataxia type 27A (ORPHA:98764, occasional)
- FGFR2: Familial scaphocephaly syndrome, McGillivray type (ORPHA:168624, frequent)
- FIBP: tall stature-intellectual disability-renal anomalies syndrome (OMIM:617107)
- FKRP: Congenital muscular dystrophy with cerebellar involvement (ORPHA:370959, occasional)
- FLCN: Potocki-Lupski syndrome (OMIM:610883)
- FLNA: Otopalatodigital syndrome type 1 (ORPHA:90650, very frequent); otopalatodigital syndrome type 1 (OMIM:311300); heterotopia, periventricular, X-linked dominant (OMIM:300049)
- FLVCR1: neurodevelopmental disorder with microcephaly, absent speech, and hypotonia (OMIM:621060, 1/1)
- FMR1: Xq27.3q28 duplication syndrome (ORPHA:261483, very frequent)
- FOXP1: FOXP1 Syndrome (ORPHA:391372, occasional)
- FREM1 (FRAS1 related extracellular matrix 1): BNAR syndrome (OMIM:608980, 1/2)
- FZD4: Familial exudative vitreoretinopathy (ORPHA:891, occasional)
- GABBR2 (gamma-aminobutyric acid type B receptor subunit 2): Atypical Rett syndrome (ORPHA:3095, occasional)
- GALT: Classic galactosemia (ORPHA:79239, frequent)
- GATA4: 8p23.1 microdeletion syndrome (ORPHA:251071, very frequent)
- GBA2: Autosomal recessive cerebellar ataxia with late-onset spasticity (ORPHA:352641, very rare)
- GDI1: intellectual developmental disorder, X-linked 41 (OMIM:300849, 2/5)
- GINS3 (GINS complex subunit 3): Meier-Gorlin syndrome 9 (OMIM:621512, 2/2)
- GLB1: GM1 gangliosidosis type 3 (OMIM:230650)
- GLI3: Greig cephalopolysyndactyly syndrome (ORPHA:380, occasional); Greig cephalopolysyndactyly syndrome (OMIM:175700, occasional)
- GLIS3 (GLIS family zinc finger 3): neonatal diabetes mellitus with congenital hypothyroidism (OMIM:610199, 2/6)
- GLRA2: intellectual developmental disorder, X-linked, syndromic, Pilorge type (OMIM:301076, 1/2)
- GMPPB (GDP-mannose pyrophosphorylase B): autosomal recessive limb-girdle muscular dystrophy type 2T (OMIM:615352, 2/3); Congenital muscular dystrophy with cerebellar involvement (ORPHA:370959, occasional)
- GNE: Sialuria (ORPHA:3166, very frequent); sialuria (OMIM:269921, 1/3)
- GNPTG: GNPTG-mucolipidosis (OMIM:252605)
- GON4L: Li-Takada-Miyake syndrome (OMIM:621212, 3/3)
- GORAB: Geroderma osteodysplastica (ORPHA:2078, occasional)
- GP1BB: 22q11.2 deletion syndrome (ORPHA:567, frequent)
- GPAA1: Neurodevelopmental delay-seizures-ophthalmic anomalies-osteopenia-cerebellar atrophy syndrome (ORPHA:529665, frequent)
- GPSM2: Chudley-McCullough syndrome (OMIM:604213, 5/12)
- GRIA3: X-linked intellectual disability due to GRIA3 mutations (ORPHA:364028, occasional)
- GRIK2 (glutamate ionotropic receptor kainate type subunit 2): intellectual developmental disorder, autosomal recessive 6 (OMIM:611092, 1/2)
- GRIN1: Bilateral generalized polymicrogyria (ORPHA:208447, occasional)
- GTF2H4: (OMIM:621435, 1/1)
- GTF3C3: neurodevelopmental disorder with dysmorphic facies, brain anomalies, and seizures (OMIM:621201, 2/12)
- GTPBP3 (GTP binding protein 3, mitochondrial): Combined oxidative phosphorylation defect type 23 (ORPHA:444013, occasional)
- H19: Isolated hemihyperplasia (ORPHA:2128, frequent)
- HCN4: Idiopathic Generalized Epilepsy 18 (OMIM:619521, 1/2)
- HDAC6: X-linked dominant chondrodysplasia, Chassaing-Lacombe type (OMIM:300863); X-linked dominant chondrodysplasia, Chassaing-Lacombe type (ORPHA:163966, frequent)
- HEATR3: Diamond-Blackfan anemia 21 (OMIM:620072, 4/6)
- HEPACAM: megalencephalic leukoencephalopathy with subcortical cysts 1 (OMIM:604004)
- HINT1: Autosomal recessive axonal neuropathy with neuromyotonia (ORPHA:324442, very rare)
- HIRA: 22q11.2 deletion syndrome (ORPHA:567, frequent)
- HMGA2: 12q14 microdeletion syndrome (ORPHA:94063, very frequent)
- HMGCL: 3-hydroxy-3-methylglutaric aciduria (ORPHA:20, occasional)
- HNRNPC: intellectual developmental disorder, autosomal dominant 74 (OMIM:620688, 4/4)
- HPD: tyrosinemia type III (OMIM:276710, 1/5); hawkinsinuria (OMIM:140350, 1/3)
- HPRT1: Lesch-Nyhan syndrome (ORPHA:510, very frequent)
- HSD17B4: Perrault syndrome 1 (OMIM:233400, 2/2)
- IFT140: short-rib thoracic dysplasia 9 with or without polydactyly (OMIM:266920, 2/11)
- IGF1: Growth delay due to insulin-like growth factor type 1 deficiency (ORPHA:73272, very frequent)
- IGF2: Isolated hemihyperplasia (ORPHA:2128, frequent)
- INPP5E: MORM syndrome (ORPHA:75858, frequent)
- INTS11: neurodevelopmental disorder with motor and language delay, ocular defects, and brain abnormalities (OMIM:620428, 2/2)
- ITPR1: aniridia-cerebellar ataxia-intellectual disability syndrome (OMIM:206700, 7/7); spinocerebellar ataxia type 29 (OMIM:117360, 23/23)
- JAG1: Alagille syndrome due to a JAG1 point mutation (OMIM:118450, 1/4)
- JAG2: muscular dystrophy, limb-girdle, autosomal recessive 27 (OMIM:619566, 3/23)
- JMJD1C: 22q11.2 deletion syndrome (ORPHA:567, frequent)
- KCNC3: Spinocerebellar ataxia type 13 (ORPHA:98768, frequent)
- KCNJ8 (potassium inwardly rectifying channel subfamily J member 8): Cantú syndrome (ORPHA:1517, frequent)
- KCNQ1OT1: Isolated hemihyperplasia (ORPHA:2128, frequent)
- KCNT1: Sleep-related hypermotor epilepsy (ORPHA:98784, very rare)
- KDM2B: neurodevelopmental disorder with congenital cardiac defects and variable renal and ocular abnormalities (OMIM:621474, 3/6)
- KDM6A: Kabuki syndrome 1 (OMIM:147920, 5/13)
- KDM6B: neurodevelopmental disorder with coarse facies and mild distal skeletal abnormalities (OMIM:618505, 14/14)
- KICS2 (KICSTOR subunit 2): autosomal recessive intellectual developmental disorder 83 (OMIM:621100, 1/1)
- KIF11: microcephaly with or without chorioretinopathy, lymphedema, or impaired intellectual development (OMIM:152950, 19/27)
- KIF1C: Autosomal spastic paraplegia type 58 (ORPHA:397946, occasional)
- KLC4: early-childhood-onset neurodegeneration with retinitis pigmentosa, sensorineural hearing loss, and demyelinating peripheral neuropathy (OMIM:621129, 1/1)
- KLF13 (KLF transcription factor 13): chromosome 15q13.3 microdeletion syndrome (OMIM:612001, 5/17)
- KLHL20: neurodevelopmental disorder with early-onset seizures, facial dysmorphism, and behavioral abnormalities (OMIM:621390, 2/2)
- KMT2B: dystonia 28, childhood-onset (OMIM:617284, 4/6)
- KMT2D: Kabuki syndrome 1 (OMIM:147920, 5/13)
- L1CAM (L1 cell adhesion molecule): X-linked complicated spastic paraplegia type 1 (ORPHA:306617, frequent)
- LEF1 (lymphoid enhancer binding factor 1): Ectodermal dysplasia 17 with or without limb malformations (OMIM:621224, 1/12)
- LEMD3: 12q14 microdeletion syndrome (ORPHA:94063, very frequent)
- LGI1: developmental and epileptic encephalopathy 121 (OMIM:621475, 1/6)
- LRP5: osteoporosis-pseudoglioma syndrome (OMIM:259770); Familial exudative vitreoretinopathy (ORPHA:891, occasional)
- LRRC7: autosomal dominant intellectual developmental disorder 77 (OMIM:621415, 10/10)
- LTBP2: Weill-Marchesani syndrome (ORPHA:3449, occasional)
- MAGEL2: Schaaf-Yang syndrome (ORPHA:398069, frequent); Prader-Willi syndrome due to maternal uniparental disomy of chromosome 15 (ORPHA:98754, frequent); Prader-Willi syndrome due to paternal deletion of 15q11q13 type 2 (ORPHA:177904, occasional); 1 more
- MAN1B1 (mannosidase alpha class 1B member 1): MAN1B1-CDG (ORPHA:397941, frequent)
- MAN2B1: Alpha-mannosidosis, infantile form (ORPHA:309282, frequent); Alpha-mannosidosis, adult form (ORPHA:309288, very frequent)
- MAP3K7: frontometaphyseal dysplasia 2 (OMIM:617137, 4/18)
- MARS1: Autosomal recessive spastic paraplegia type 70 (ORPHA:401835, frequent)
- MARS2: Autosomal recessive spastic ataxia with leukoencephalopathy (ORPHA:314603, frequent)
- MASP1: 3MC syndrome 1 (OMIM:257920, 3/3)
- MAU2: Cornelia de Lange syndrome 7 (OMIM:621570, 4/11)
- MCCC1: 3-methylcrotonyl-CoA carboxylase 1 deficiency (OMIM:210200, 1/1)
- MCM3AP: peripheral neuropathy, autosomal recessive, with or without impaired intellectual development (OMIM:618124, 4/6)
- MECOM: radioulnar synostosis with amegakaryocytic thrombocytopenia 2 (OMIM:616738, 1/3)
- MECP2: Atypical Rett syndrome (ORPHA:3095, occasional); X-linked intellectual disability-psychosis-macroorchidism syndrome (OMIM:300055, 2/2)
- MEG3: Kagami-Ogata syndrome due to maternal 14q32.2 hypermethylation (ORPHA:254534, very frequent)
- METTL23: intellectual developmental disorder, autosomal recessive 44 (OMIM:615942, 4/4)
- MGP: Keutel syndrome (OMIM:245150); Keutel syndrome (ORPHA:85202, frequent)
- MIA3: odontochondrodysplasia 2 with hearing loss and diabetes (OMIM:619269, 4/4)
- MID1: X-linked Opitz G/BBB syndrome (OMIM:300000, 1/7)
- MLC1: megalencephalic leukoencephalopathy with subcortical cysts 1 (OMIM:604004)
- MMADHC: methylmalonic acidemia cblD type (OMIM:620953, 1/1)
- MPV17: mitochondrial DNA depletion syndrome 6 (hepatocerebral type) (OMIM:256810, 1/4)
- MSMO1: microcephaly-congenital cataract-psoriasiform dermatitis syndrome (OMIM:616834)
- MSTO1: mitochondrial myopathy-cerebellar ataxia-pigmentary retinopathy syndrome (OMIM:617675); Mitochondrial myopathy-cerebellar ataxia-pigmentary retinopathy syndrome (ORPHA:502423, frequent)
